Organism: Homo sapiens
Source: ChEA3 tissue library, fibroblast
Content: genes co-expressed with the factor in samples of this tissue

Co-expressed genes (300):
KRT6A, KRT14, SERPINB5, KRT6B, KRT17, SFN, GNA15, PKP1, TRIM29, KRT5, C1orf116, LAD1, TACSTD2, S100A14, IFNK, KRT16, KRT16P6, KRT75, KLK5, DSG3, S100A2, S100A9, KRT16P5, ITGB6, CALML3,
LAMC2, CXorf49, CXorf49B, ANXA8, GPR87, FGFBP1, GJB6, FXYD3, KLK8, TP63, PGLYRP4, KRT6C, EVPL, TNS4, KLK6, RHCG, SPRR1B, CWH43, WFDC5, FAT2, S100A8, KRT15, LAMB3, KRT23, GJB3,
PDZK1IP1, SPINK5, DSC3, HCAR2, KLK7, SERPINB13, LGALS7B, KRT31, PNLIPRP3, CEACAM6, CALML5, COL17A1, IVL, KRT16P4, LAMA3, CARD18, KRT77, S100A7, HEPHL1, MPZL2, ST14, LY6D, LGALS7, VGLL1, SERPINB3,
DEFB1, DSG1, SDR16C5, CERS3, KLK9, EHF, IRX4, SCEL, CLDN8, DSC2, CLCA4, IGFL1, RP11-578F21.13, PI3, KRT16P3, DUOXA1, KRT13, RP11-1223D19.6, OR56A1, ITGB4, OVOL1, RP5-1125M8.3, FRG2DP, LCN2, CTB-31N19.2,
RHOV, MYH14, CLCA2, CD1B, IGHV3-35, S100A7A, PKP3, GJB5, TCHHL1, GALNT3, ANXA8L1, GPA33, FRG2IP, ADGRF4, CRYBG2, OR2AF1P, PRR15L, ALDH1A3, TFCP2L1, SACK1B, RP11-864G5.7, MAL2, IL38, SOWAHB, KLK13,
SAA2, SPRR4, STON2, TGFA, RP11-440L16.1, PRSS22, MYO5B, RP11-506K19.2, DAPP1, VAMP8, HORMAD1, JAG2, MAB21L4, DSC1, MUCL1, LCE6A, RP11-75A5.1, UBDP1, AFAP1L2, RP11-502M1.1, ASCL2, EPS8L1, OR51F4P, CDC42BPG, PRR21,
AL022345.11, TNFSF10, MTATP6P31, AC006427.2, HEY2, CDH3, SPINT1, IL1RN, RP11-328P23.3, SPRR1A, DSP, TRAJ49, GJB4, VTCN1, CBLC, XXBAC-BPG299F13.15, CTSV, IGLV3-17, OR5AZ1P, RP11-1195F20.7, IL1R2, DEFB136, RARRES1, FABP1, PGLYRP3,
KLK10, CLDN7, MMP7, KDF1, PSCA, EPPK1, SLC6A14, ZFHX3, RNASE7, GPHB5, OR4M1, ESRP1, KRTDAP, MTCO2P25, SAA2-SAA4, XXBAC-BPG181B23.6, JUP, CDS1, CRCT1, CD86, TRAV41, CELSR1, ANXA3, TTLL8, OLFM4,
CFL1P8, RP11-49G2.4, SPINK6, GRHL2, TDO2, KRT16P1, RP11-60C6.6, S100P, LY86, RP4-604G5.3, NECTIN1, FAM110C, RP11-118M12.1, CASP14, KRT16P2, PLCH2, TTC9, F11R, RP11-959F10.6, PDGFB, CASZ1, CLDN4, RP11-589M2.1, CEACAM7, PTBP3,
TTLL5, HBB, GZMB, IFNL2, OR5M4P, PATJ, CSTA, IKZF1, TRAV31, CCND2, SPINT2, CD53, RP11-2G1.3, GZMH, KIR2DS2, RP1-215K18.4, CST6, DTX1, UGT1A5, TC2N, RP11-1315F8.2, PPP2R2C, CD2, IFFO2, NPAP1P7,
KRT17P1, RAB25, ABCA12, EGLN3, PKP2, RP11-777B9.5, CCL28, POU2AF2, SORL1, OR52U1P, MAP3K9, TYMP, GIMAP6, CHD7, OR2T1, ALOX5, ARHGEF37, SERPINA11, SH2D2A, RIPK4, RP11-402P6.12, ADD2, TRPV6, DUSP16, CDK18,
PTGDR, SPRR2D, ADAMTS4, SAA4, PDPN, ATP13A4, CDC50B, DENND1C, IGSF1, SLAMF8, MAP7, ACVR2B, SPOCK2, OVOL2, HOOK1, MUC13, AP1M2, NRARP, ZIC5, PCDHAC2, RAPGEF5, LILRA3, CDH1, OR10T1P, CCR7

Transcription factor: IRF6 (interferon regulatory factor 6)
